Organism: Mus musculus
Source: Alliance of Genome Resources disease annotations
Evidence codes: IEA electronic annotation

Associated genes (1):
- Apoe (apolipoprotein E): implicated via orthology, IEA based on APOE (Hsa)

Disease: sea-blue histiocytosis
A sphingolipidosis characterized by dysfunctional metabolism of sphingolipids.
Identifier: DOID:4423
Synonyms: sea-blue histiocyte disease; sea-blue histiocyte diseases; sea-blue histiocyte syndrome; sea-blue histiocytoses
Parent terms: is a sphingolipidosis; is a non-Langerhans-cell histiocytosis; is a Dyslipidemias
